Compounds and their targets, DGIdb
Organism: Homo sapiens
Each line gives the genes, then the name.

AR (modulator; ChEMBL, TTD); BRAF (JAX-CKB) -> AZD3514
AR (modulator; ChEMBL, TTD, TdgClinicalTrial) -> GLPG0492
AR (modulator; ChEMBL, TdgClinicalTrial) -> LGD-2941
ARAF (inhibitor; ChEMBL); BRAF (inhibitor; ChEMBL); RAF1 (inhibitor; ChEMBL) -> LY-3009120
ARG1 (DTC) -> L-2-AMINOHISTIDINE
ARG1 (DTC) -> 2-AMINOHOMOHISTIDINE
ARG1 (inhibitor; GuideToPharmacology) -> A1P
ARG1 (inhibitor; GuideToPharmacology); ARG2 (inhibitor; GuideToPharmacology) -> COMPOUND 9 [PMID: 23472952]
ARG2 (inhibitor; GuideToPharmacology); ARG1 (inhibitor; GuideToPharmacology) -> 2(S)-AMINO-6-BORONOHEXANOIC ACID
ARID1A (JAX-CKB); BRD4 (TTD) -> BRD4 INHIBITOR PLX2853
ARID1A (JAX-CKB); EZH2 (inhibitor; CIViC, GuideToPharmacology) -> UNC1999
ARID1A (JAX-CKB); TP53 (modulator; ChEMBL, JAX-CKB, TTD) -> EPRENETAPOPT
ARSA (DTC); CHRNA2 (TEND, TdgClinicalTrial); CHRNA1 (TTD) -> DECAMETHONIUM
ARSA (TTD) -> CEBSULFASE ALFA
ASGR1 (TTD) -> AMG 529
ASGR1 (binder; ChEMBL) -> VUPANORSEN SODIUM
ASIC1 (GuideToPharmacology) -> [125I]PSALMOTOXIN 1
ASIC1 (TTD, TdgClinicalTrial) -> PPC-5650
ASIC1 (blocker; GuideToPharmacology) -> ASC06-IGG1
ASIC1 (blocker; GuideToPharmacology) -> JNJ-799760
ASIC1 (blocker; GuideToPharmacology) -> PI-HEXATOXIN-HI1A
ASIC1 (blocker; GuideToPharmacology) -> COMPOUND 5B [PMID: 25974655]
ASIC1 (blocker; GuideToPharmacology) -> PSALMOTOXIN 1
ASIC1 (blocker; GuideToPharmacology) -> MAMBALGIN-1
ASIC1 (blocker; GuideToPharmacology) -> JNJ-67869386
ASIC1 (blocker; GuideToPharmacology) -> PI-THERAPHOTOXIN-HM3A
ASIC1 (blocker; GuideToPharmacology); ASIC3 (blocker; GuideToPharmacology) -> NS383
ASIC2 (blocker; GuideToPharmacology); ASIC3 (blocker; GuideToPharmacology) -> A-317567
ASIC3 (activator; GuideToPharmacology) -> ARCAINE
ASIC3 (activator; GuideToPharmacology) -> AGMATINE
ASIC3 (blocker; GuideToPharmacology) -> UGR 9-1
ASIC3 (blocker; GuideToPharmacology) -> APETX2
ASIC3 (blocker; GuideToPharmacology); ASIC2 (blocker; GuideToPharmacology); ASIC1 (blocker; GuideToPharmacology) -> DIMINAZENE
ASIC3 (blocker; GuideToPharmacology); PTGS1 (TEND, TdgClinicalTrial); PTGS2 (TEND, TdgClinicalTrial) -> SALICYLIC ACID
ASPNAT (inhibitor; GuideToPharmacology) -> COMPOUND 5 [STECULA ET AL., 2020]
ASRGL1 (TTD) -> ERYASPASE
ASRGL1 (TTD) -> CALASPARGASE PEGOL
ASS1 (CIViC) -> PEGARGIMINASE
ATAD2 (inhibitor; GuideToPharmacology) -> COMPOUND 33 [PMID: 26230603]
ATAD2 (inhibitor; GuideToPharmacology) -> AZ13824374
